InterPro Predicted Protein Domain Annotations
Organism: Homo sapiens
Source: Harmonizome
Protein domains predicted for gene products based on sequence similarity to known domain signatures

GDPGTP exchange factor Sec2p: RAB3IL1, RAB3IP
GAT domain: GGA1, GGA2, GGA3, TOM1, TOM1L1, TOM1L2
Leptin receptor: LEPR
Protein of unknown function DUF4628: C1orf226
5'-Nucleotidase/apyrase: NT5E
Variably charged protein VCX/VCY1: VCX, VCX2, VCX3A, VCX3B, VCY1B
Domain of unknown function DUF4476: PROSER1
NICE-3 predicted: LTAP1
Protein of unknown function DUF2362: FERRY3
Epsin-2, metazoa: EPN2
Lon protease homologue 2, peroxisomal: LONP2
Clusterin-associated protein-1: IFT38
ALIX V-shaped domain: PDCD6IP, PTPN23
Protein of unknown function DUF2448: TMEM201
Cell cycle control protein 50B: CDC50B
Protein of unknown function DUF4633: C11orf86
Domain of unknown function DUF4187: GPATCH11
Aldose 1-epimerase: GALM
Centromere protein H: CENPH
Tuberin: TSC2
Smac/DIABLO protein: DIABLO
Golgin subfamily A member 5: GOLGA5, VIPAS39
Protein of unknown function DUF829, TMEM53: TMEM53
Seven cysteines: KIAA0319, KIAA0319L, LRP11, MANSC1, MANSC4, SPINT1
Peptidase S24/S26A/S26B: IMMP1L, IMMP2L, SEC11A, SEC11C
CX3C chemokine receptor 1: CX3CR1
L27-2: PATJ, MPDZ
Centrosomal protein of 63kDa: CEP63
DnaJ homologue subfamily C member 3: DNAJC3
TPX2: TPX2
  TPX2, microtubule-associated.  (NCBI Entrez Gene Database, 22974)
